Organism: Homo sapiens
Source: DSigDB
Evidence: PubChem bioassay activity

Targets (3):
- GSTO1 (glutathione S-transferase omega 1)
- MCL1 (MCL1 apoptosis regulator, BCL2 family member)
- OPRK1 (opioid receptor kappa 1)

Compound: SMR000449312
